GO term: oxidative demethylation
Species: Bos taurus
Database: Gene Ontology annotations
Description: The process of removing one or more methyl groups from a molecule, involving the oxidation (i.e. electron loss) of one or more atoms in the substrate.
Identifier: GO:0070989
Parent terms: is a demethylation
Child terms with annotated genes: oxidative RNA demethylation (3)
Aspect: biological process
Evidence codes: IBA biological aspect of ancestor; IEA electronic annotation

Genes annotated directly (3):
- CYP1A2 (cytochrome P450 family 1 subfamily A member 2): involved in, IEA
- CYP3A24 (cytochrome P450 family 3 subfamily A member 24): involved in, IBA
- CYP3A28 (cytochrome P450 family 3 subfamily A member 28): involved in, IBA

Further genes annotated to more specific terms (3):
ALKBH7 JMJD6 ALKBH1
